positive regulation of RNA splicing
Canis lupus familiaris, Gene Ontology annotations

Any process that activates or increases the frequency, rate or extent of RNA splicing.

Identifier: GO:0033120
Parent terms: is a positive regulation of gene expression; is a regulation of RNA splicing
Regulates: positively regulates RNA splicing
Child terms with annotated genes: positive regulation of mRNA splicing, via spliceosome (8)
Aspect: biological process
Evidence codes: IBA biological aspect of ancestor; IEA electronic annotation

Genes annotated directly (2):
- DYRK1A (dual specificity tyrosine phosphorylation regulated kinase 1A): involved in, IBA; IEA
- HABP4 (hyaluronan binding protein 4): involved in, IBA; IEA

Genes annotated directly: involved in, IEA (9):
- SLC38A2 (solute carrier family 38 member 2)
- ERN1 (endoplasmic reticulum to nucleus signaling 1)
- U2AF2 (U2 small nuclear RNA auxiliary factor 2)
- HNRNPLL (heterogeneous nuclear ribonucleoprotein L like)
- FAM120A (family with sequence similarity 120 member A)
- RBM22 (RNA binding motif protein 22)
- SETX (senataxin)
- RBM20 (RNA binding motif protein 20)
- ZPR1 (ZPR1 zinc finger)

Further genes annotated to more specific terms (8):
CELF3 DAZAP1 NCBP1 NUP98 PRDX6 RPS6KB1 SF3B4 THRAP3
